# regulation of chromatin organization

Organism: Xenopus tropicalis
Source: Gene Ontology annotations
Aspect: biological process
Evidence codes: IBA biological aspect of ancestor

Any process that modulates the frequency, rate or extent of chromatin organization.

Genes annotated directly (1):
- ssrp1 (structure specific recognition protein 1): involved in, IBA

Further genes annotated to more specific terms (4):
baz1a eri1 eri2 eri3

Identifier: GO:1902275
Synonyms: regulation of chromatin organisation; regulation of establishment or maintenance of chromatin architecture
Parent terms: is a regulation of cellular component organization
Regulates: regulates chromatin organization
Child terms with annotated genes: regulation of heterochromatin organization (4); negative regulation of chromatin organization (3)
